# forelimb (part 2 of 3)

Organism: Mus musculus
Source: Alliance of Genome Resources curated wild-type expression
Aspect: anatomical structure
Further genes annotated only to more specific terms: 1307

Genes expressed here, continued:
- Gabrb1: (TS22, RNA in situ) PMID:17953485; (TS22, RNA in situ) PMID:14681479
- Gabrb2: (TS22, RNA in situ) PMID:17953485; (TS22, RNA in situ) PMID:14681479
- Gabre: (TS22, RNA in situ) PMID:14681479
- Gad2: (TS22, RNA in situ) PMID:17953485; (TS22, RNA in situ) PMID:14681479
- Gadd45g: (TS22, RNA in situ) PMID:14681479
- Gal: (TS20, knock-in reporter) PMID:24194600
- Gale: (TS22, RNA in situ) PMID:14681479
- Galk1: (TS22, RNA in situ) PMID:14681479
- Galk2: (TS22, RNA in situ) PMID:14681479
- Galnt1: (TS22, RNA in situ) PMID:14681479
- Galnt10: (TS22, RNA in situ) PMID:14681479
- Galnt16: (TS22, RNA in situ) PMID:14681479
- Galnt17: (TS22, RNA in situ) PMID:14681479
- Galnt18: (TS22, RNA in situ) PMID:14681479
- Galnt3: (TS22, RNA in situ) PMID:14681479; (TS21, RNA in situ) PMID:25107907
- Galnt7: (TS22, RNA in situ) PMID:14681479
- Galnt9: (TS22, RNA in situ) PMID:14681479
- Gan: (TS22, RNA in situ) PMID:14681479
- Ganab (alpha glucosidase 2 alpha neutral subunit): (TS22, RNA in situ) PMID:14681479
- Gapdh: (TS22, RNA in situ) PMID:14681479
- Gars1: (TS22, RNA in situ) PMID:14681479
- Gart: (TS22, RNA in situ) PMID:14681479
- Gas1: (TS22, RNA in situ) PMID:14681479
- Gas2: (TS20, RT-PCR) PMID:15733672
- Gas5: (TS22, RNA in situ) PMID:14681479
- Gata1: (TS22, RNA in situ) PMID:14681479
- Gata2: (TS22, RNA in situ) PMID:14681479
- Gata3: (TS22, RNA in situ) PMID:14681479
- Gatm: (TS22, RNA in situ) PMID:14681479
- Gba1: (TS22, RNA in situ) PMID:14681479
- Gbp2: (TS22, RNA in situ) PMID:14681479
- Gcat: (TS22, RNA in situ) PMID:14681479
- Gch1: (TS22, RNA in situ) PMID:14681479
- Gclc: (TS22, RNA in situ) PMID:14681479
- Gcnt1: (TS22, RNA in situ) PMID:14681479
- Gdf10: (TS20, RNA in situ) PMID:15944189; (TS20, RT-PCR) PMID:15944189; 2 more
- Gdf5: (TS22, RNA in situ) PMID:14613311; (TS23, RNA in situ) PMID:9012517; 2 more
- Gdf6: (TS21, RNA in situ) PMID:12606286
- Gdi2: (TS22, RNA in situ) PMID:14681479
- Gdnf: (TS23, RNA in situ) PMID:8854889; (TS20, RNA in situ) PMID:8854889; 2 more
- Gfap: (TS22, RNA in situ) PMID:14681479
- Gfpt1: (TS22, RNA in situ) PMID:14681479
- Gfra2: (TS21, RT-PCR) PMID:15944189; (TS22, RT-PCR) PMID:15944189; 3 more
- Ghitm: (TS22, RNA in situ) PMID:14681479
- Gins1: (TS22, RNA in situ) PMID:14681479
- Gja1: (TS21, RNA in situ) PMID:14613311; (TS22, RNA in situ) PMID:14681479
- Gjb2 (gap junction protein, beta 2): (TS22, RNA in situ) PMID:14681479
- Gjb3: (TS20, RT-PCR) PMID:15733672
- Glb1 (galactosidase, beta 1): (TS22, RNA in situ) PMID:14681479
- Glce: (TS22, RNA in situ) PMID:14681479
- Gldc: (TS22, RNA in situ) PMID:14681479
- Gli1: (TS20, RNA in situ) PMID:9006072; (TS20, knock-in reporter) PMID:25446516
- Gli2: (TS20, RNA in situ) PMID:9006072
- Gli3: (TS20, RNA in situ) PMID:1289066; (TS20, RNA in situ) PMID:9006072; 3 more
- Glmn: (TS24, RNA in situ) PMID:15053987
- Gls2: (TS22, RNA in situ) PMID:14681479
- Glul: (TS22, RNA in situ) PMID:14681479
- Gm20186: (TS22, RNA in situ) PMID:14681479
- Gm31534: (TS20, RNA in situ) PMID:31299961
- Gmds: (TS22, RNA in situ) PMID:14681479
- Gmnn: (TS20, knock-in reporter) PMID:32450229
- Gmppb: (TS22, RNA in situ) PMID:14681479
- Gmpr: (TS22, RNA in situ) PMID:14681479
- Gmpr2: (TS22, RNA in situ) PMID:14681479
- Gmps: (TS22, RNA in situ) PMID:14681479
- Gnai1: (TS23, RNA in situ) PMID:16829211
- Gnai2: (TS22, RNA in situ) PMID:14681479
- Gne: (TS22, RNA in situ) PMID:14681479
- Gnmt: (TS22, RNA in situ) PMID:14681479
- Gnpnat1: (TS27, RNA in situ) PMID:10777580; (TS22, RNA in situ) PMID:14681479
- Golga4: (TS22, RNA in situ) PMID:14681479
- Got1: (TS22, RNA in situ) PMID:14681479
- Got2: (TS22, RNA in situ) PMID:14681479
- Gpam (glycerol-3-phosphate acyltransferase, mitochondrial): (TS22, RNA in situ) PMID:14681479
- Gpc1: (TS23, RNA in situ) PMID:16829211
- Gpc5: (TS21, RT-PCR) PMID:21892160
- Gpd2: (TS22, RNA in situ) PMID:14681479
- Gpi1: (TS22, RNA in situ) PMID:14681479
- Gpld1: (TS22, RNA in situ) PMID:14681479
- Gpr101: (TS22, RNA in situ) PMID:14681479
- Gpr161: (TS20, RNA in situ) PMID:18250320
- Gpr88: (TS22, RNA in situ) PMID:14681479
- Gpt2 (glutamic pyruvate transaminase (alanine aminotransferase) 2): (TS22, RNA in situ) PMID:14681479
- Gpx1: (TS22, RNA in situ) PMID:14681479; (TS20, RNA in situ) PMID:15789223
- Gpx2: (TS20, RNA in situ) PMID:21323725
- Gpx3: (TS23, RNA in situ) PMID:16829211; (TS22, RNA in situ) PMID:14681479
- Gpx6: (TS22, RNA in situ) PMID:14681479
- Gpx7: (TS22, RNA in situ) PMID:14681479
- Gpx8: (TS22, RNA in situ) PMID:14681479
- Grem1: (TS20, RNA in situ) PMID:12413903
- Grhl2: (TS22, RNA in situ) PMID:14681479
- Gria1: (TS22, RNA in situ) PMID:17953485; (TS22, RNA in situ) PMID:14681479
- Grm3: (TS22, RNA in situ) PMID:17953485; (TS22, RNA in situ) PMID:14681479
- Grp: (TS22, RNA in situ) PMID:14681479
- Gsc: (TS20, RNA in situ) PMID:8101169; (TS22, RNA in situ) PMID:8101169; 1 more
- Gsn: (TS22, RT-PCR) PMID:16894625; (TS20, RT-PCR) PMID:16059910; 2 more
- Gss: (TS22, RNA in situ) PMID:14681479
- Gsta1: (TS22, RNA in situ) PMID:14681479
- Gsta13: (TS22, RNA in situ) PMID:14681479
- Gsta2: (TS22, RNA in situ) PMID:14681479
- Gsta4: (TS22, RNA in situ) PMID:14681479
- Gstm1: (TS22, RNA in situ) PMID:14681479
- Gstm2: (TS22, RNA in situ) PMID:14681479
- Gstm5: (TS22, RNA in situ) PMID:14681479
- Gsto1: (TS22, RNA in situ) PMID:14681479
- Gsto2: (TS22, RNA in situ) PMID:14681479
- Gstp1: (TS22, RNA in situ) PMID:14681479
- Gstp2: (TS22, RNA in situ) PMID:14681479
- Gstt1: (TS22, RNA in situ) PMID:14681479
- Gsx1: (TS22, RNA in situ) PMID:14681479
- Gtf2e1: (TS22, RNA in situ) PMID:14681479
- Gtf2i: (TS22, RNA in situ) PMID:9521869
- Gtf3c2: (TS22, RNA in situ) PMID:14681479
- Gucy1a1: (TS22, RNA in situ) PMID:14681479
- Gucy1b1 (guanylate cyclase 1, soluble, beta 1): (TS22, RNA in situ) PMID:14681479
- Guk1: (TS22, RNA in situ) PMID:14681479
- Gusb: (TS22, RNA in situ) PMID:14681479
- Gyg1: (TS22, RNA in situ) PMID:14681479
- Gys1: (TS22, RNA in situ) PMID:14681479
- H2bc4 (H2B clustered histone 4): (TS22, RNA in situ) PMID:14681479
- Hadh: (TS22, RNA in situ) PMID:14681479
- Hadha: (TS22, RNA in situ) PMID:14681479
- Hagh: (TS22, RNA in situ) PMID:14681479
- Hand1: (TS22, knock-in reporter) PMID:20882677; (TS22, RNA in situ) PMID:14681479; 1 more
- Hand2 (heart and neural crest derivatives expressed 2): (TS20, RNA in situ) PMID:12413903; (TS20, RNA in situ) PMID:10804186; 1 more
- Hap1: (TS22, RNA in situ) PMID:14681479
- Hars1: (TS22, RNA in situ) PMID:14681479
- Has2: (TS22, RNA in situ) PMID:14681479
- Haus6: (TS22, RNA in situ) PMID:14681479
- Hbb-y: (TS20, RT-PCR) PMID:16059910
- Hck: (TS23, RNA in situ) PMID:16829211
- Hdac2: (TS21, RNA in situ) PMID:20979029
- Hdc: (TS22, RNA in situ) PMID:14681479
- Hes3 (hes family bHLH transcription factor 3): (TS22, RNA in situ) PMID:14681479
- Hes6: (TS21, RNA in situ) PMID:10906477; (TS20, RNA in situ) PMID:10906477; 2 more
- Hey1: (TS20, RNA in situ) PMID:10415358
- Hey2: (TS22, RT-PCR) PMID:16894625
- Hgd: (TS22, RNA in situ) PMID:14681479
- Hgf: (TS22, RNA in situ) PMID:14681479
- Hhip: (TS20, RT-PCR) PMID:16059910
- Hipk2: (TS22, RNA in situ) PMID:14681479
- Hk1: (TS22, RNA in situ) PMID:14681479
- Hk2: (TS22, RNA in situ) PMID:14681479
- Hkdc1: (TS22, RNA in situ) PMID:14681479
- Hmcn1: (TS22, RNA in situ) PMID:34504132
- Hmgcll1: (TS22, RNA in situ) PMID:14681479
- Hmgcs1: (TS22, RNA in situ) PMID:14681479
- Hmgn1: (TS22, RNA in situ) PMID:14681479
- Hmox1: (TS22, RNA in situ) PMID:14681479; (TS26, immunohistochemistry) PMID:37480265
- Hnf1b: (TS22, RNA in situ) PMID:14681479
- Hnrnpdl: (TS22, RNA in situ) PMID:14681479
- Homer1: (TS22, RNA in situ) PMID:14681479
- Hotair: (TS21, RT-PCR) PMID:21637793
- Hoxa10: (TS21, RNA in situ) PMID:27019111; (TS20, RNA in situ) PMID:27019111; 2 more
- Hoxa11: (TS22, knock-in reporter) PMID:34010606; (TS21, knock-in reporter) PMID:34010606; 9 more
- Hoxa13: (TS20, RNA in situ) PMID:27019111; (TS20, RNA in situ) PMID:8099045; 2 more
- Hoxa2: (TS22, RNA in situ) PMID:14681479; (TS23, RNA in situ) PMID:21267068
- Hoxa5: (TS20, RNA in situ) PMID:10030592
- Hoxa9: (TS20, RT-PCR) PMID:15161102; (TS25, RT-PCR) PMID:15161102; 1 more
- Hoxc8: (TS20, knock-in reporter) PMID:9486801
- Hoxd10 (homeobox D10): (TS20, RNA in situ) PMID:2569970; (TS20, RNA in situ) PMID:21637793; 7 more
- Hoxd11: (TS20, RT-PCR) PMID:16059910; (TS22, RNA in situ) PMID:14681479; 9 more
- Hoxd12: (TS20, RNA in situ) PMID:11476582; (TS20, RNA in situ) PMID:14597572; 4 more
- Hoxd13: (TS20, RNA in situ) PMID:9152009; (TS20, RNA in situ) PMID:11118883; 6 more
- Hoxd4: (TS20, RNA in situ) PMID:31299961
- Hoxd8: (TS20, RNA in situ) PMID:1982431; (TS20, RNA in situ) PMID:31299961; 2 more
- Hoxd9: (TS22, RNA in situ) PMID:2569970; (TS20, RT-PCR) PMID:16059910; 4 more
- Hpgds: (TS22, RNA in situ) PMID:14681479
- Hprt1: (TS22, RNA in situ) PMID:14681479
- Hs3st3a1: (TS22, RNA in situ) PMID:14681479
- Hs3st3b1: (TS22, RNA in situ) PMID:14681479
- Hs6st1: (TS22, RNA in situ) PMID:14681479
- Hsd11b1: (TS22, RNA in situ) PMID:14681479
- Hsd17b10: (TS22, RNA in situ) PMID:14681479
- Hsd17b4: (TS22, RNA in situ) PMID:14681479
- Hsd3b4: (TS22, RNA in situ) PMID:14681479
- Hsd3b6 (hydroxy-delta-5-steroid dehydrogenase, 3 beta- and steroid delta-isomerase 6): (TS22, RNA in situ) PMID:14681479
- Hsd3b8: (TS22, RNA in situ) PMID:14681479
- Hsd3b9: (TS22, RNA in situ) PMID:14681479
- Hsf2: (TS23, western) PMID:9122205; (TS21, western) PMID:9122205
- Hspb7: (TS22, RNA in situ) PMID:14681479
- Hspb8: (TS22, RNA in situ) PMID:14681479
- Htra3: (TS22, RNA in situ) PMID:34150754; (TS23, RT-PCR) PMID:34150754; 1 more
- Iars1: (TS22, RNA in situ) PMID:14681479
- Ibsp: (TS21, RNA in situ) PMID:20589901; (TS23, RNA in situ) PMID:16829211
- Id1: (TS20, RNA in situ) PMID:8405673
- Ide: (TS22, RNA in situ) PMID:14681479
- Idh1: (TS22, RNA in situ) PMID:14681479
- Idh2 (isocitrate dehydrogenase 2 (NADP+), mitochondrial): (TS22, RNA in situ) PMID:14681479
- Idh3a: (TS22, RNA in situ) PMID:14681479
- Idh3b: (TS22, RNA in situ) PMID:14681479
- Idh3g: (TS22, RNA in situ) PMID:14681479
- Ifit1: (TS20, RT-PCR) PMID:15733672; (TS22, RNA in situ) PMID:14681479
- Ifnar1 (interferon (alpha and beta) receptor 1): (TS22, RNA in situ) PMID:14681479
- Ifngr2: (TS22, RNA in situ) PMID:14681479
- Ift88 (intraflagellar transport 88): (TS20, western) PMID:19036983; (TS20, northern) PMID:19036983; 1 more
- Igdcc3: (TS20, knock-in reporter) PMID:11486040
- Igf1: (TS22, RNA in situ) PMID:14681479; (TS22, RNA in situ) PMID:9685224; 1 more
- Igf2 (insulin-like growth factor 2): (TS22, RNA in situ) PMID:14681479; (TS20, RNA in situ) PMID:14973274; 1 more
- Igfbp2: (TS20, RNA in situ) PMID:9685224
- Igfbp3: (TS22, RNA in situ) PMID:9685224
- Igfbp4: (TS22, RNA in situ) PMID:9685224; (TS20, RT-PCR) PMID:15733672
- Igfbp5 (insulin-like growth factor binding protein 5): (TS20, RNA in situ) PMID:9685224; (TS20, RNA in situ) PMID:10926090
- Igfbp7: (TS23, RT-PCR) PMID:33105483
- Ihh: (TS23, RNA in situ) PMID:16829211; (TS20, northern) PMID:16169709
- Iigp1: (TS22, RNA in situ) PMID:14681479
- Il10rb: (TS22, RNA in situ) PMID:14681479
- Il11ra2: (TS20, RNA in situ) PMID:1283314
- Il17b: (TS20, RT-PCR) PMID:15596145; (TS24, western) PMID:15596145; 10 more
- Impa1: (TS22, RNA in situ) PMID:14681479
- Impa2: (TS22, RNA in situ) PMID:14681479
- Impdh2: (TS22, RNA in situ) PMID:14681479
- Inhba: (TS23, RNA in situ) PMID:21267068
- Inmt: (TS22, RNA in situ) PMID:14681479
- Inpp4b: (TS22, RNA in situ) PMID:14681479
- Inpp5e: (TS22, RNA in situ) PMID:14681479
- Inppl1: (TS22, RNA in situ) PMID:14681479
- Ip6k1: (TS22, RNA in situ) PMID:14681479
- Ip6k2 (inositol hexaphosphate kinase 2): (TS22, RNA in situ) PMID:14681479
- Ippk: (TS22, RNA in situ) PMID:14681479
- Irx1: (TS22, RNA in situ) PMID:14681479; (TS20, RNA in situ) PMID:11520674
- Irx2: (TS21, RNA in situ) PMID:11472848; (TS20, RNA in situ) PMID:11520674; 1 more
- Irx3: (TS20, RNA in situ) PMID:20408909
- Irx6: (TS20, RNA in situ) PMID:20408909
- Isl1: (TS22, RNA in situ) PMID:14681479
- Islr2: (TS22, RNA in situ) PMID:14681479
- Itga3: (TS22, RNA in situ) PMID:14681479
- Itga4: (TS22, RNA in situ) PMID:14681479
- Itpa: (TS22, RNA in situ) PMID:14681479
- Itsn1: (TS22, RNA in situ) PMID:14681479
- Ivd: (TS22, RNA in situ) PMID:14681479
- Jam2 (junction adhesion molecule 2): (TS22, RNA in situ) PMID:14681479
- Jarid2: (TS22, RNA in situ) PMID:14681479
- Jun: (TS22, RNA in situ) PMID:14681479
- Jund: (TS22, RNA in situ) PMID:14681479
- Kars1: (TS22, RNA in situ) PMID:14681479
- Kcnj15: (TS22, RNA in situ) PMID:14681479
- Kcnj6: (TS22, RNA in situ) PMID:14681479; (TS22, RNA in situ) PMID:17953485
- Kdm1b: (TS22, RNA in situ) PMID:14681479
- Kdm6a: (TS21, RT-PCR) PMID:9499428
- Kdr: (TS23, RNA in situ) PMID:20439428
- Kera: (TS22, RNA in situ) PMID:34150754; (TS21, RT-PCR) PMID:34150754; 1 more
- Kif11: (TS22, RNA in situ) PMID:14681479
- Kif15: (TS22, RNA in situ) PMID:14681479
- Kif2c: (TS20, knock-in reporter) PMID:24194600
- Kif4: (TS22, RNA in situ) PMID:14681479
- Kif5b: (TS22, RNA in situ) PMID:14681479
- Kifap3: (TS28, RT-PCR) PMID:34092116
- Kifc1: (TS22, RNA in situ) PMID:14681479
- Kifc2: (TS22, RNA in situ) PMID:14681479
- Kifc5b: (TS22, RNA in situ) PMID:14681479
- Kit: (TS20, immunohistochemistry) PMID:32439173
- Kitl: (TS22, RNA in situ) PMID:14681479
- Klf13: (TS22, RNA in situ) PMID:14681479
- Klf4: (TS23, RNA in situ) PMID:21267068
- Kmt2d: (TS22, RNA in situ) PMID:14681479
- Kpna2: (TS22, RNA in situ) PMID:14681479
- Kpna4: (TS22, RNA in situ) PMID:14681479
- Kremen1 (kringle containing transmembrane protein 1): (TS22, RNA in situ) PMID:14681479
- Krt15: (TS20, RT-PCR) PMID:16059910
- Krtap12-1: (TS22, RNA in situ) PMID:14681479
- Kyat1: (TS22, RNA in situ) PMID:14681479
- L1cam: (TS22, RNA in situ) PMID:14681479
- L3mbtl1: (TS22, RNA in situ) PMID:14681479
- Lalba: (TS22, RNA in situ) PMID:14681479
- Lamb3: (TS20, RT-PCR) PMID:15733672
- Lamc1: (TS22, RNA in situ) PMID:14681479
- Lancl1: (TS22, RNA in situ) PMID:14681479
- Lap3: (TS22, RNA in situ) PMID:14681479
- Lars1: (TS22, RNA in situ) PMID:14681479
- Lcat: (TS22, RNA in situ) PMID:14681479
- Ldb3 (LIM domain binding 3): (TS22, RNA in situ) PMID:14681479
- Ldha: (TS22, RNA in situ) PMID:14681479
- Ldhb (lactate dehydrogenase B): (TS22, RNA in situ) PMID:14681479
- Ldhc: (TS22, RNA in situ) PMID:14681479
- Lef1: (TS22, RNA in situ) PMID:14681479
- Lhx2: (TS22, RNA in situ) PMID:14681479; (TS22, RNA in situ) PMID:17953485
- Lhx3: (TS22, RNA in situ) PMID:14681479
- Lhx4: (TS22, RNA in situ) PMID:14681479
- Lhx5 (LIM homeobox protein 5): (TS22, RNA in situ) PMID:17953485; (TS22, RNA in situ) PMID:14681479
- Lhx6 (LIM homeobox protein 6): (TS22, RNA in situ) PMID:14681479
- Lhx8: (TS22, RNA in situ) PMID:14681479
- Lhx9: (TS20, northern) PMID:16169709; (TS22, RNA in situ) PMID:14681479; 5 more
- Lig1: (TS22, RNA in situ) PMID:14681479
- Lipg: (TS22, RNA in situ) PMID:14681479
- Lix1: (TS22, RNA in situ) PMID:14681479
- Llgl1: (TS22, RNA in situ) PMID:14681479
- Lmbr1: (TS20, northern) PMID:10945466
- Lmo1: (TS22, RNA in situ) PMID:14681479
- Lmo2: (TS22, RNA in situ) PMID:14681479
- Lmx1b: (TS22, knock-in reporter) PMID:15562281; (TS22, RNA in situ) PMID:14681479; 3 more
- Lnpk: (TS21, RT-PCR) PMID:21637793
- Lox: (TS22, RNA in situ) PMID:14681479; (TS23, RNA in situ) PMID:16829211
- Lpar4: (TS20, RNA in situ) PMID:18924241
- Lpcat4: (TS22, RNA in situ) PMID:14681479
- Lpl: (TS22, RNA in situ) PMID:14681479
- Lrig1: (TS22, RNA in situ) PMID:14681479
- Lrp5: (TS22, RNA in situ) PMID:17953485; (TS22, RNA in situ) PMID:14681479
- Lrp6: (TS22, RNA in situ) PMID:14681479
- Lsamp: (TS20, RNA in situ) PMID:39349721; (TS22, RNA in situ) PMID:14681479
- Lsr (lipolysis stimulated lipoprotein receptor): (TS20, RNA in situ) PMID:15944189; (TS20, RT-PCR) PMID:15944189
- Lss: (TS22, RNA in situ) PMID:14681479
- Lta4h: (TS22, RNA in situ) PMID:14681479
- Lypd1: (TS23, RNA in situ) PMID:21267068
- Lypla1: (TS22, RNA in situ) PMID:14681479
- Lztr1: (TS22, RNA in situ) PMID:14681479
- Mab21l2: (TS21, RNA in situ) PMID:10495284; (TS20, RNA in situ) PMID:10495284; 2 more
- Macroh2a1: (TS22, RNA in situ) PMID:14681479
- Mafb: (TS22, RNA in situ) PMID:14681479
- Mafg: (TS22, RNA in situ) PMID:14681479
- Mageh1: (TS22, RNA in situ) PMID:14681479
- Man1a (mannosidase 1, alpha): (TS22, RNA in situ) PMID:14681479
- Man1a2: (TS22, RNA in situ) PMID:14681479
- Man2b1: (TS22, RNA in situ) PMID:14681479
- Mansc1: (TS22, RNA in situ) PMID:14681479
- Maoa: (TS22, RNA in situ) PMID:14681479
- Maob: (TS22, RNA in situ) PMID:14681479
- Map2k1: (TS22, RNA in situ) PMID:14681479
- Map2k2 (mitogen-activated protein kinase kinase 2): (TS22, RNA in situ) PMID:14681479
- Map2k3 (mitogen-activated protein kinase kinase 3): (TS22, RNA in situ) PMID:14681479
- Map2k4: (TS22, RNA in situ) PMID:14681479
- Map2k6: (TS22, RNA in situ) PMID:14681479
- Map3k12: (TS22, RNA in situ) PMID:14681479
- Map3k14: (TS22, RNA in situ) PMID:14681479
- Map3k2: (TS22, RNA in situ) PMID:14681479
- Map3k5: (TS22, RNA in situ) PMID:14681479
- Map3k7cl: (TS22, RNA in situ) PMID:14681479
- Map4k3: (TS22, RNA in situ) PMID:14681479
- Mapk1: (TS20, western) PMID:33080014; (TS22, RNA in situ) PMID:14681479; 2 more
- Mapk15: (TS23, RNA in situ) PMID:21267068
- Mapk3: (TS21, western) PMID:33080014; (TS22, western) PMID:33080014; 2 more
- Mapk6 (mitogen-activated protein kinase 6): (TS22, RNA in situ) PMID:14681479
- Mapk8ip2: (TS22, RNA in situ) PMID:14681479
- Marcksl1: (TS22, RNA in situ) PMID:14681479
- Mars1: (TS22, RNA in situ) PMID:14681479
- Mat2b: (TS22, RNA in situ) PMID:14681479
- Mau2: (TS22, RNA in situ) PMID:14681479
- Maz: (TS22, RNA in situ) PMID:14681479
- Mbp: (TS20, RT-PCR) PMID:16059910
- Mbtd1: (TS22, RT-PCR) PMID:21252303; (TS26, RT-PCR) PMID:21252303
- Mccc1: (TS22, RNA in situ) PMID:14681479
- Mcm5: (TS22, RNA in situ) PMID:14681479
- Mcm7 (minichromosome maintenance complex component 7): (TS22, RNA in situ) PMID:14681479
- Mdh1: (TS22, RNA in situ) PMID:14681479
- Mdh2 (malate dehydrogenase 2, NAD (mitochondrial)): (TS22, RNA in situ) PMID:14681479
- Mdk: (TS22, RNA in situ) PMID:14681479
- Me1: (TS22, RNA in situ) PMID:14681479
- Me2: (TS22, RNA in situ) PMID:14681479
- Me3: (TS22, RNA in situ) PMID:14681479
- Mecom: (TS22, RNA in situ) PMID:14681479
- Mecp2: (TS22, RNA in situ) PMID:14681479
- Med14: (TS22, RNA in situ) PMID:14681479
- Med15: (TS20, RNA in situ) PMID:11414760
- Mef2c: (TS23, RNA in situ) PMID:16829211; (TS22, RNA in situ) PMID:14681479
- Meis2: (TS22, RNA in situ) PMID:14681479
- Melk: (TS22, RNA in situ) PMID:14681479
- Memo1: (TS22, RNA in situ) PMID:14681479
- Men1: (TS21, northern) PMID:9824159
- Met (met proto-oncogene, receptor tyrosine kinase): (TS21, northern) PMID:10588883
- Mfng: (TS22, RNA in situ) PMID:14681479
- Mgat2: (TS22, RNA in situ) PMID:14681479
- Mgat4a: (TS22, RNA in situ) PMID:14681479
- Mgp (matrix Gla protein): (TS25, RNA in situ) PMID:7754814; (TS22, RNA in situ) PMID:14681479
- Mgst1 (microsomal glutathione S-transferase 1): (TS22, RNA in situ) PMID:14681479
- Mgst3: (TS22, RNA in situ) PMID:14681479
- Mid2: (TS22, RNA in situ) PMID:14681479
- Mif: (TS22, RNA in situ) PMID:14681479
- Mir10a: (TS21, RNA in situ) PMID:26864490
- Mir17: (TS21, RT-PCR) PMID:21892160
- Mir18: (TS21, RT-PCR) PMID:21892160
- Mir19a: (TS21, RT-PCR) PMID:21892160
- Mir19b-1: (TS21, RT-PCR) PMID:21892160
- Mir19b-2: (TS21, RT-PCR) PMID:21892160
- Mir20a (microRNA 20a): (TS21, RT-PCR) PMID:21892160
- Mir9-2hg: (TS22, RNA in situ) PMID:14681479
- Mir92-1: (TS21, RT-PCR) PMID:21892160
- Mir92-2: (TS21, RT-PCR) PMID:21892160
- Mki67: (TS22, western) PMID:33080014; (TS21, RT-PCR) PMID:33080014; 3 more
- Mkln1: (TS22, RNA in situ) PMID:17049906
- Mknk1: (TS22, RNA in situ) PMID:14681479
- Mkx: (TS20, RNA in situ) PMID:16824806; (TS21, RNA in situ) PMID:20498044; 1 more
- Mllt3: (TS20, RNA in situ) PMID:27019111
- Mmp13: (TS23, RNA in situ) PMID:16829211
- Mmp15: (TS22, RNA in situ) PMID:14681479
- Mmp17: (TS22, knock-in reporter) PMID:28926609; (TS20, knock-in reporter) PMID:28926609; 3 more
- Mmp9 (matrix metallopeptidase 9): (TS23, RNA in situ) PMID:16829211; (TS28, RNA in situ) PMID:8132709
- Msto1: (TS22, RNA in situ) PMID:14681479
- Msx1: (TS22, western) PMID:33080014; (TS22, RT-PCR) PMID:33080014; 6 more
- Msx2: (TS21, northern) PMID:9870533; (TS20, RT-PCR) PMID:15944189; 2 more
- Mtap: (TS22, RNA in situ) PMID:14681479
- Mthfd1 (methylenetetrahydrofolate dehydrogenase (NADP+ dependent), methenyltetrahydrofolate cyclohydrolase, formyltetrahydrofolate synthase): (TS22, RNA in situ) PMID:14681479
- Mthfd2: (TS22, RNA in situ) PMID:14681479
- Mthfs: (TS22, RNA in situ) PMID:14681479
- Mthfsl: (TS22, RNA in situ) PMID:14681479
- Mtmr6: (TS22, RNA in situ) PMID:14681479
- Mtpn: (TS22, RNA in situ) PMID:14681479
- Mtr: (TS22, RNA in situ) PMID:14681479
- Mtus1: (TS20, RNA in situ) PMID:24288149
- Mupc: (TS22, RNA in situ) PMID:14681479
- Mvk: (TS22, RNA in situ) PMID:14681479
- Mxd1: (TS22, RNA in situ) PMID:14681479
- Myadm: (TS23, RNA in situ) PMID:21267068
- Myb: (TS22, RNA in situ) PMID:14681479
- Mybbp1a: (TS22, RNA in situ) PMID:14681479
- Myf5 (myogenic factor 5): (TS20, RT-PCR) PMID:1374351; (TS20, RNA in situ) PMID:2045411; 2 more
- Myf6: (TS20, RT-PCR) PMID:1374351
- Myg1: (TS20, RNA in situ) PMID:19014353
- Myh3: (TS22, RNase protection) PMID:3829126
- Myh8: (TS22, RNase protection) PMID:3829126
- Myl1 (myosin, light polypeptide 1): (TS24, RNase protection) PMID:8754853; (TS26, RNase protection) PMID:8754853; 3 more
- Mylip: (TS22, RNA in situ) PMID:14681479
- Mymx: (TS25, western) PMID:28386024
- Myo9a: (TS21, northern) PMID:10409426
- Myod1: (TS22, RNA in situ) PMID:14681479; (TS20, RNA in situ) PMID:19384958; 3 more
- Myog: (TS20, RNA in situ) PMID:19633357; (TS20, RNA in situ) PMID:2045411; 5 more
- Myom1: (TS22, RNA in situ) PMID:14681479
- Nars1: (TS22, RNA in situ) PMID:14681479
- Nbl1: (TS23, RNA in situ) PMID:21267068; (TS21, RNA in situ) PMID:20589901
- Ncam1 (neural cell adhesion molecule 1): (TS20, RNA in situ) PMID:1421527
- Ncam2: (TS22, RNA in situ) PMID:14681479
- Ncf1: (TS22, RNA in situ) PMID:14681479
- Ncoa6: (TS22, RNA in situ) PMID:14681479
- Ndel1: (TS22, RNA in situ) PMID:14681479
- Ndn: (TS22, RNA in situ) PMID:14681479
- Ndrg1: (TS20, RNA in situ) PMID:10581191
- Ndrg2: (TS22, RNA in situ) PMID:14681479
- Ndufa10: (TS22, RNA in situ) PMID:14681479
- Ndufa12 (NADH:ubiquinone oxidoreductase subunit A12): (TS22, RNA in situ) PMID:14681479
- Ndufa13 (NADH:ubiquinone oxidoreductase subunit A13): (TS22, RNA in situ) PMID:14681479
- Ndufa2: (TS22, RNA in situ) PMID:14681479
- Ndufa6: (TS22, RNA in situ) PMID:14681479
- Ndufa7: (TS22, RNA in situ) PMID:14681479
- Ndufa9: (TS22, RNA in situ) PMID:14681479
- Ndufb10: (TS22, RNA in situ) PMID:14681479
- Ndufb2: (TS22, RNA in situ) PMID:14681479
- Ndufb3: (TS22, RNA in situ) PMID:14681479
- Ndufb9: (TS22, RNA in situ) PMID:14681479
- Ndufs1: (TS22, RNA in situ) PMID:14681479
- Ndufs2: (TS22, RNA in situ) PMID:14681479
- Ndufs3: (TS22, RNA in situ) PMID:14681479
- Ndufs5: (TS22, RNA in situ) PMID:14681479
- Ndufs6: (TS22, RNA in situ) PMID:14681479
- Ndufv2: (TS22, RNA in situ) PMID:14681479
- Ndufv3: (TS22, RNA in situ) PMID:14681479
- Nedd4: (TS22, RNA in situ) PMID:10842081; (TS21, RNA in situ) PMID:10842081; 4 more
- Nefh: (TS22, immunohistochemistry) PMID:30208315
- Nefm: (TS20, immunohistochemistry) PMID:27381259; (TS22, immunohistochemistry) PMID:30208315
- Negr1: (TS22, RNA in situ) PMID:14681479
- Nek6: (TS22, RNA in situ) PMID:14681479
- Nek7: (TS22, RNA in situ) PMID:14681479
- Neo1: (TS22, RNA in situ) PMID:14681479
- Neurl1a: (TS20, RNA in situ) PMID:11997106
- Neurod1: (TS22, RNA in situ) PMID:14681479; (TS22, RNA in situ) PMID:17953485
- Neurod6: (TS22, RNA in situ) PMID:17953485; (TS22, RNA in situ) PMID:14681479
- Neurog1: (TS22, RNA in situ) PMID:17953485
- Neurog3: (TS22, RNA in situ) PMID:14681479
- Nf2: (TS22, RNA in situ) PMID:14681479
- Nfe2l2: (TS22, RNA in situ) PMID:14681479
- Nfia: (TS22, RNA in situ) PMID:14681479
- Nfib: (TS22, RNA in situ) PMID:14681479
- Nfix: (TS22, RNA in situ) PMID:14681479; (TS20, RT-PCR) PMID:16059910
- Nfrkb (nuclear factor related to kappa B binding protein): (TS22, RNA in situ) PMID:14681479
- Nfs1: (TS22, RNA in situ) PMID:14681479
- Ngef: (TS20, RT-PCR) PMID:15733672
- Ngfr: (TS22, RNA in situ) PMID:14681479
- Nin: (TS20, knock-in reporter) PMID:24194600
- Nipbl: (TS22, RNA in situ) PMID:14681479
- Nkain4: (TS22, RNA in situ) PMID:14681479
- Nkx2-1: (TS22, RNA in situ) PMID:14681479
- Nkx2-4: (TS22, RNA in situ) PMID:14681479
- Nkx3-2: (TS20, RNA in situ) PMID:10572046; (TS20, RNA in situ) PMID:31169497; 2 more
- Nme1: (TS22, RNA in situ) PMID:14681479
- Nme2: (TS22, RNA in situ) PMID:14681479
- Nnt: (TS22, RNA in situ) PMID:14681479
- Nog: (TS24, knock-in reporter) PMID:9603738
- Nos1: (TS22, RNA in situ) PMID:14681479
- Notch3: (TS22, RNA in situ) PMID:14681479
- Npepps: (TS22, RNA in situ) PMID:14681479
- Npnt: (TS23, RNA in situ) PMID:16829211
- Npr1 (natriuretic peptide receptor 1): (TS22, RNA in situ) PMID:14681479
- Npr2: (TS22, RNA in situ) PMID:14681479
- Nr1d2: (TS22, RNA in situ) PMID:14681479
- Nr2f1: (TS20, RT-PCR) PMID:15944189
- Nr2f2: (TS22, RNA in situ) PMID:14681479
- Nr2f6: (TS22, RNA in situ) PMID:14681479
- Nr4a2: (TS22, RNA in situ) PMID:14681479
- Nrg4: (TS20, RT-PCR) PMID:33369884; (TS27, RT-PCR) PMID:33369884; 3 more
- Nrip1: (TS22, RNA in situ) PMID:14681479
- Nrk: (TS22, RNA in situ) PMID:14681479; (TS23, RT-PCR) PMID:10559491
- Nrp2: (TS23, RNA in situ) PMID:16829211; (TS21, RNA in situ) PMID:20589901
- Nrtn: (TS22, RNA in situ) PMID:14681479
- Nt5c1a: (TS22, RNA in situ) PMID:14681479
- Nt5c2: (TS22, RNA in situ) PMID:14681479
- Nt5m: (TS22, RNA in situ) PMID:14681479
- Ntan1: (TS22, RNA in situ) PMID:14681479
- Ntf3: (TS22, RNA in situ) PMID:14681479
- Ntm: (TS22, RNA in situ) PMID:14681479; (TS21, RNA in situ) PMID:20589901
- Ntmt1 (N-terminal Xaa-Pro-Lys N-methyltransferase 1): (TS21, RNA in situ) PMID:39349721
- Nudc: (TS22, RNA in situ) PMID:14681479
- Nudt21: (TS22, RNA in situ) PMID:14681479
- Nuf2: (TS22, RNA in situ) PMID:14681479
- Nxn: (TS20, knock-in reporter) PMID:24194600
- Nxpe2: (TS23, RNA in situ) PMID:21267068
- Oat: (TS22, RNA in situ) PMID:14681479
- Ocln: (TS22, RNA in situ) PMID:14681479
- Odc1: (TS22, RNA in situ) PMID:14681479
- Ogdh: (TS22, RNA in situ) PMID:14681479
- Ogt: (TS22, RNA in situ) PMID:14681479
- Ooep: (TS22, RNA in situ) PMID:14681479
- Os9: (TS22, RNA in situ) PMID:14681479
- Osr1: (TS20, RNA in situ) PMID:16554187
- Osr2: (TS20, RNA in situ) PMID:41565812; (TS20, RNA in situ) PMID:16554187
- Otp: (TS22, RNA in situ) PMID:14681479
- Otx1: (TS22, RNA in situ) PMID:14681479; (TS22, RNA in situ) PMID:17953485
- Otx2 (orthodenticle homeobox 2): (TS22, RNA in situ) PMID:14681479
- P3h1: (TS21, RNA in situ) PMID:19652424; (TS20, RNA in situ) PMID:19652424
- P3h2: (TS21, RNA in situ) PMID:19652424; (TS21, RNA in situ) PMID:18798549; 1 more
- P3h3: (TS20, RNA in situ) PMID:19652424; (TS21, RNA in situ) PMID:19652424
- P3h4: (TS22, RNA in situ) PMID:14681479
- P4ha1: (TS22, RNA in situ) PMID:14681479
- P4ha3: (TS22, RNA in situ) PMID:14681479
- P4hb: (TS22, RNA in situ) PMID:14681479
- Pafah1b1: (TS22, RNA in situ) PMID:14681479
- Paics: (TS22, RNA in situ) PMID:14681479
- Pak1: (TS22, RNA in situ) PMID:14681479
- Pak4: (TS22, RNA in situ) PMID:14681479
- Pank1: (TS22, RNA in situ) PMID:14681479
- Panx3: (TS21, RNA in situ) PMID:20589901
- Papola: (TS22, RNA in situ) PMID:14681479
- Papss1: (TS22, RNA in situ) PMID:14681479
- Papss2: (TS22, RNA in situ) PMID:14681479; (TS20, RT-PCR) PMID:15944189; 2 more
- Parva: (TS22, RNA in situ) PMID:14681479
- Patz1: (TS22, RNA in situ) PMID:14681479
- Pax3: (TS20, RNA in situ) PMID:8854889
- Pax6: (TS22, RNA in situ) PMID:17953485
- Pax7: (TS22, RNA in situ) PMID:17953485; (TS22, RNA in situ) PMID:14681479
- Pax9: (TS20, RNA in situ) PMID:19248778
- Paxbp1: (TS22, RNA in situ) PMID:14681479
- Pbk (PDZ binding kinase): (TS22, RNA in situ) PMID:14681479
- Pcbp3: (TS22, RNA in situ) PMID:14681479
- Pcdh17: (TS22, RNA in situ) PMID:14681479
- Pcdh9: (TS22, RNA in situ) PMID:14681479
- Pcdha: (TS22, RNA in situ) PMID:14681479
- Pcdhg: (TS22, RNA in situ) PMID:14681479
- Pck2: (TS22, RNA in situ) PMID:14681479
- Pcna: (TS20, western) PMID:33080014; (TS21, western) PMID:33080014; 1 more
- Pcolce2: (TS23, RNA in situ) PMID:16829211
- Pcp4: (TS22, RNA in situ) PMID:14681479
- Pcsk1n: (TS22, RNA in situ) PMID:14681479

Identifier: EMAPA:17412
Parent terms: is a limb
Child terms with annotated genes: arm (819); shoulder (751); hand (1055); forelimb joint (58); forelimb epithelium (56); forelimb skin (70); forelimb skeleton (558); forelimb musculature (194); forelimb mesenchyme (660); wrist (9); forelimb bone (537); forelimb nerve (7); forelimb tendon primordium (8); forelimb tendon (4)
